Organism: Danio rerio
Source: Alliance of Genome Resources curated wild-type expression
Aspect: zebrafish anatomy

Genes expressed here (20):
- apbb2b (amyloid beta precursor protein binding family B member 2b): (Adult, RT-PCR) PMID:32430393
- bglap (bone gamma-carboxyglutamate protein): (Juvenile:Days 30-44, immunohistochemistry) PMID:16458082
- bmp4 (bone morphogenetic protein 4): (Larval:Days 7-13, RNA in situ) PMID:17948314
- chrd (chordin): (Larval:Days 7-13, RNA in situ) PMID:17948314
- col2a1a (collagen, type II, alpha 1a): (Juvenile:Days 30-44, RNA in situ) PMID:17948314; (Larval:Days 14-20, RNA in situ) PMID:17948314
- cpe (carboxypeptidase E): (Adult, RT-PCR) PMID:32430393
- dlx5a (distal-less homeobox 5a): (Larval:Days 14-20, RNA in situ) PMID:24858471
- grhprb (glyoxylate and hydroxypyruvate reductase b): (Adult, RT-PCR) PMID:32430393
- ihha (Indian hedgehog signaling molecule a): (Juvenile:Days 30-44, RNA in situ) PMID:16292774
- mettl14 (methyltransferase 14, N6-adenosine-methyltransferase non-catalytic subunit): (Adult, RT-PCR) PMID:32430393
- msmo1 (methylsterol monooxygenase 1): (Adult, RT-PCR) PMID:32430393
- ndst3 (N-deacetylase/N-sulfotransferase (heparan glucosaminyl) 3): (Adult, RT-PCR) PMID:32430393
- nog3 (noggin 3): (Larval:Days 14-20, RNA in situ) PMID:17948314
- prss12 (serine protease 12): (Adult, RT-PCR) PMID:32430393
- sox9a (SRY-box transcription factor 9a): (Larval:Days 14-20, RT-PCR) PMID:17948314
- spock3 (SPARC (osteonectin), cwcv and kazal like domains proteoglycan 3): (Adult, RT-PCR) PMID:32430393
- tll1 (tolloid-like 1): (Adult, RT-PCR) PMID:32430393
- uba6 (ubiquitin like modifier activating enzyme 6): (Adult, RT-PCR) PMID:32430393
- ugt8 (UDP glycosyltransferase 8): (Adult, RT-PCR) PMID:32430393
- wnt9b (wingless-type MMTV integration site family, member 9B): (Larval:Days 7-13, RT-PCR) PMID:17948314

Structure: hypural
Expanded and laterally flattened hemal arches and spines. They support the lepidotrichia of the caudal fin. The hypurals form ventral to the posterior tip of the dorsally-flexed notochord. In zebrafish condensation of the hypurals begins at approximately 6 dpf (4.1 mm NL, notochord length).
Identifier: ZFA:0000364
Synonyms: hyp; hypuralia; hypurals
Parent terms: is a specialized hemal arch and spine; part of caudal fin skeleton
Child terms with annotated genes: hypural 1 (4); hypural 2 (2); hypural 3 (2); hypural 4 (1); hypural 5 (1)
